Abnormal chorioretinal morphology
Homo sapiens, Human Phenotype Ontology gene annotations

An abnormality of the choroid and retina.

Identifier: HP:0000532
Synonyms: Chorioretinal abnormality
Parent terms: is a Abnormal retinal morphology; is a Abnormal choroid morphology
Child terms with annotated genes: Chorioretinal atrophy (61); Chorioretinal coloboma (53); Chorioretinal dystrophy (3); Abnormality of chorioretinal pigmentation (16); Chorioretinal dysplasia (21); Chorioretinal lacunae (2); Chorioretinitis (2)

Genes with this phenotype in their diseases (34):
- B9D1 (B9 domain containing 1): Meckel syndrome (ORPHA:564, frequent)
- B9D2 (B9 domain containing 2): Meckel syndrome (ORPHA:564, frequent)
- CC2D2A (coiled-coil and C2 domain containing 2A): Meckel syndrome (ORPHA:564, frequent)
- CEP290 (centrosomal protein 290): Meckel syndrome (ORPHA:564, frequent)
- CSPP1 (centrosome and spindle pole associated protein 1): Meckel syndrome (ORPHA:564, frequent)
- HADHA (hydroxyacyl-CoA dehydrogenase trifunctional multienzyme complex subunit alpha): Long chain 3-hydroxyacyl-CoA dehydrogenase deficiency (ORPHA:5, occasional)
- HLA-A (major histocompatibility complex, class I, A): Birdshot chorioretinopathy (ORPHA:179, very frequent)
- MKS1 (MKS transition zone complex subunit 1): Meckel syndrome (ORPHA:564, frequent)
- NDP (norrin cystine knot growth factor NDP): Norrie disease (ORPHA:649, very frequent)
- PEX1 (peroxisomal biogenesis factor 1): Zellweger syndrome (ORPHA:912, frequent)
- PEX10 (peroxisomal biogenesis factor 10): Zellweger syndrome (ORPHA:912, frequent)
- PEX11B (peroxisomal biogenesis factor 11 beta): Zellweger syndrome (ORPHA:912, frequent)
- PEX12 (peroxisomal biogenesis factor 12): Zellweger syndrome (ORPHA:912, frequent)
- PEX13 (peroxisomal biogenesis factor 13): Zellweger syndrome (ORPHA:912, frequent)
- PEX14 (peroxisomal biogenesis factor 14): Zellweger syndrome (ORPHA:912, frequent)
- PEX16 (peroxisomal biogenesis factor 16): Zellweger syndrome (ORPHA:912, frequent)
- PEX19 (peroxisomal biogenesis factor 19): Zellweger syndrome (ORPHA:912, frequent)
- PEX2 (peroxisomal biogenesis factor 2): Zellweger syndrome (ORPHA:912, frequent)
- PEX26 (peroxisomal biogenesis factor 26): Zellweger syndrome (ORPHA:912, frequent)
- PEX3 (peroxisomal biogenesis factor 3): Zellweger syndrome (ORPHA:912, frequent)
- PEX5 (peroxisomal biogenesis factor 5): Zellweger syndrome (ORPHA:912, frequent)
- PEX6 (peroxisomal biogenesis factor 6): Zellweger syndrome (ORPHA:912, frequent)
- POU3F4 (POU class 3 homeobox 4): Xq21 microdeletion syndrome (ORPHA:1435, very frequent)
- RPGRIP1 (RPGR interacting protein 1): Meckel syndrome (ORPHA:564, frequent)
- RPGRIP1L (RPGRIP1 like): Meckel syndrome (ORPHA:564, frequent)
- TCTN1 (tectonic family member 1): Meckel syndrome (ORPHA:564, frequent)
- TCTN2 (tectonic family member 2): Meckel syndrome (ORPHA:564, frequent)
- TCTN3 (tectonic family member 3): Meckel syndrome (ORPHA:564, frequent)
- TMEM107 (transmembrane protein 107): Meckel syndrome (ORPHA:564, frequent)
- TMEM216 (transmembrane protein 216): Meckel syndrome (ORPHA:564, frequent)
- TMEM231 (transmembrane protein 231): Meckel syndrome (ORPHA:564, frequent)
- TMEM237 (transmembrane protein 237): Meckel syndrome (ORPHA:564, frequent)
- TMEM67 (transmembrane protein 67): Meckel syndrome (ORPHA:564, frequent)
- TXNDC15 (thioredoxin domain containing 15): Meckel syndrome (ORPHA:564, frequent)

Further genes annotated to more specific terms (139):
- TEAD1 (TEA domain transcription factor 1)
- ALMS1 (ALMS1 centrosome and basal body associated protein)
- CHN1 (chimerin 1)
- TSPAN12 (tetraspanin 12)
- CDH3 (cadherin 3)
- POMK (protein O-mannose kinase)
- RP2 (RP2 activator of ARL3 GTPase)
- TSC1 (TSC complex subunit 1)
- HMX1 (H6 family homeobox 1)
- RPE65 (retinoid isomerohydrolase RPE65)
- KRAS (KRas proto-oncogene, GTPase)
- CHM (CHM Rab escort protein)
- ZEB2 (zinc finger E-box binding homeobox 2)
- FZD4 (frizzled class receptor 4)
- IKBKG (inhibitor of nuclear factor kappa B kinase regulatory subunit gamma)
- PAX6 (paired box 6)
- MICOS13 (mitochondrial contact site and cristae organizing system subunit 13)
- BCOR (BCL6 corepressor)
- ABCB6 (ATP binding cassette subfamily B member 6 (LAN blood group))
- KCNJ13 (potassium inwardly rectifying channel subfamily J member 13)
- SIX3 (SIX homeobox 3)
- CRB1 (crumbs cell polarity complex component 1)
- MAX (MYC associated transcriptional regulator X)
- DHX16 (DEAH-box helicase 16)
- TIMP3 (TIMP metallopeptidase inhibitor 3)
- VPS33A (VPS33A core subunit of CORVET and HOPS complexes)
- LRP5 (LDL receptor related protein 5)
- ADAMTS18 (ADAM metallopeptidase with thrombospondin type 1 motif 18)
- SLC25A15 (solute carrier family 25 member 15)
- MAGEL2 (MAGE family member L2)
- HLA-DRB1 (major histocompatibility complex, class II, DR beta 1)
- TUBGCP6 (tubulin gamma complex component 6)
- AKT1 (AKT serine/threonine kinase 1)
- CABP4 (calcium binding protein 4)
- BEST1 (bestrophin 1)
- GRHL2 (grainyhead like transcription factor 2)
- POMGNT2 (protein O-linked mannose N-acetylglucosaminyltransferase 2 (beta 1,4-))
- MPDZ (multiple PDZ domain crumbs cell polarity complex component)
- CLDN19 (claudin 19)
- JAG1 (jagged canonical Notch ligand 1)
- SEMA3E (semaphorin 3E)
- EFEMP1 (EGF-like fibulin extracellular matrix protein 1)
- GUCA1A (guanylate cyclase activator 1A)
- LARGE1 (LARGE xylosyl- and glucuronyltransferase 1)
- DPYSL5 (dihydropyrimidinase like 5)
- NDE1 (nudE neurodevelopment protein 1)
- NAA10 (N-alpha-acetyltransferase 10, NatA catalytic subunit)
- SIX6 (SIX homeobox 6)
- RNU7-1 (RNA, U7 small nuclear 1)
- ZNF408 (zinc finger protein 408)
- SALL4 (spalt like transcription factor 4)
- PORCN (porcupine O-acyltransferase)
- NDUFB11 (NADH:ubiquinone oxidoreductase subunit B11)
- COL18A1 (collagen type XVIII alpha 1 chain)
- NRL (neural retina leucine zipper)
- PAX2 (paired box 2)
- POMT2 (protein O-mannosyltransferase 2)
- HHAT (hedgehog acyltransferase)
- FAS (Fas cell surface death receptor)
- HMGB3 (high mobility group box 3)
- B3GALNT2 (beta-1,3-N-acetylgalactosaminyltransferase 2)
- GDF3 (growth differentiation factor 3)
- YAP1 (Yes1 associated transcriptional regulator)
- NR6A1 (nuclear receptor subfamily 6 group A member 1)
- VPS35L (VPS35 endosomal protein sorting factor like)
- DCT (dopachrome tautomerase)
- OVOL2 (ovo like zinc finger 2)
- ACVRL1 (activin A receptor like type 1)
- SIM1 (SIM bHLH transcription factor 1)
- LCA5 (lebercilin LCA5)
- TUBGCP4 (tubulin gamma complex component 4)
- RXYLT1 (ribitol xylosyltransferase 1)
- GZF1 (GDNF inducible zinc finger protein 1)
- PTPN22 (protein tyrosine phosphatase non-receptor type 22)
- DAG1 (dystroglycan 1)
- ROM1 (retinal outer segment membrane protein 1)
- CHD7 (chromodomain helicase DNA binding protein 7)
- POMT1 (protein O-mannosyltransferase 1)
- CYP4V2 (cytochrome P450 family 4 subfamily V member 2)
- COX7B (cytochrome c oxidase subunit 7B)
- IFNG (interferon gamma)
- CCDC22 (CCC complex scaffolding subunit CCDC22)
- OTX2 (orthodenticle homeobox 2)
- GUCY2D (guanylate cyclase 2D, retinal)
- DACT1 (dishevelled binding antagonist of beta catenin 1)
- FKRP (fukutin related protein)
- PNPLA6 (patatin like domain 6, lysophospholipase)
- LRAT (lecithin retinol acyltransferase)
- VCAN (versican)
- FKTN (fukutin)
- HCCS (holocytochrome c synthase)
- CLN3 (CLN3 lysosomal/endosomal transmembrane protein, battenin)
- FSCN2 (fascin actin-bundling protein 2, retinal)
- SPTBN1 (spectrin beta, non-erythrocytic 1)
- MAFB (MAF bZIP transcription factor B)
- PRPH2 (peripherin 2)
- KIF11 (kinesin family member 11)
- ZNF668 (zinc finger protein 668)
- CRPPA (CDP-L-ribitol pyrophosphorylase A)
- ZEB1 (zinc finger E-box binding homeobox 1)
- SALL1 (spalt like transcription factor 1)
- BMP4 (bone morphogenetic protein 4)
- COL8A2 (collagen type VIII alpha 2 chain)
- TBX22 (T-box transcription factor 22)
- PIGL (phosphatidylinositol glycan anchor biosynthesis class L)
- ZNF423 (zinc finger protein 423)
- VPS13B (vacuolar protein sorting 13 homolog B)
- CRX (cone-rod homeobox)
- SPATA7 (spermatogenesis associated 7)
- DPP6 (dipeptidyl peptidase like 6)
- ACTB (actin beta)
- RERE (arginine-glutamic acid dipeptide repeats)
- CTNNB1 (catenin beta 1)
- SHH (sonic hedgehog signaling molecule)
- WASHC5 (WASH complex subunit 5)
- COL4A1 (collagen type IV alpha 1 chain)
- POMGNT1 (protein O-linked mannose N-acetylglucosaminyltransferase 1 (beta 1,2-))
- C1QTNF5 (C1q and TNF related 5)
- SAG (S-antigen visual arrestin)
- RBP4 (retinol binding protein 4)
- OCRL (OCRL inositol polyphosphate-5-phosphatase)
- FZD5 (frizzled class receptor 5)
- CLCN2 (chloride voltage-gated channel 2)
- INPP5E (inositol polyphosphate-5-phosphatase E)
- EYS (EGF-like photoreceptor maintenance factor)
- OAT (ornithine aminotransferase)
- VSX1 (visual system homeobox 1)
- CFH (complement factor H)
- UBE3B (ubiquitin protein ligase E3B)
- CFI (complement factor I)
- NHEJ1 (non-homologous end joining factor 1)
- TSC2 (TSC complex subunit 2)
- WT1 (WT1 transcription factor)
- TMEM138 (transmembrane protein 138)
- B4GAT1 (beta-1,4-glucuronyltransferase 1)
- COL9A1 (collagen type IX alpha 1 chain)
- C12orf57 (chromosome 12 open reading frame 57)
- WAC (WW domain containing adaptor with coiled-coil)
- LIM2 (lens intrinsic membrane protein 2)
